# neural tube (part 2 of 3)

Organism: Danio rerio
Source: Alliance of Genome Resources curated wild-type expression
Aspect: zebrafish anatomy
Further genes annotated only to more specific terms: 600

Portion of tissue that is the cavity-containing primordium of the central nervous system, developing from the neural rod in the late segmentation period.

Genes expressed here, continued:
- her12: (Segmentation:14-19 somites, RNA in situ) PMID:16544152
- her4.1 (hairy-related 4, tandem duplicate 1): (Segmentation:26+ somites, RNA in situ) PMID:17331493; (Segmentation:14-19 somites, RNA in situ) PMID:18248098
- her4.2: (Pharyngula:Prim-5, RNA in situ); (Segmentation:20-25 somites, RNA in situ); 3 more
- her4.5: (Segmentation:14-19 somites, RNA in situ); (Pharyngula:Prim-5, RNA in situ); 2 more
- her8a: (Pharyngula:Prim-5, RNA in situ) PMID:21586122
- hes1: (Segmentation:20-25 somites, RNA in situ); (Pharyngula:Prim-5, RNA in situ); 2 more
- hes3: (Segmentation:20-25 somites, RNA in situ); (Segmentation:26+ somites, RNA in situ); 1 more
- heyl: (Pharyngula:Prim-5, RNA in situ); (Segmentation:26+ somites, RNA in situ); 1 more
- hhip: (Pharyngula:Prim-5, RNA in situ) PMID:19540935; (Segmentation:14-19 somites, RNA in situ) PMID:19540935
- hk1 (hexokinase 1): (Segmentation:20-25 somites, RNA in situ); (Pharyngula:Prim-5, RNA in situ); 2 more
- hmgb1b (high mobility group box 1b): (Segmentation:20-25 somites, RNA in situ)
- hmx3a: (Segmentation:20-25 somites, RNA in situ); (Pharyngula:Prim-5, RNA in situ); 1 more
- hoxa11b: (Pharyngula:Prim-5, RNA in situ); (Segmentation:20-25 somites, RNA in situ); 2 more
- hoxa13b: (Segmentation:14-19 somites, RNA in situ) PMID:41733738
- hoxa2b: (Segmentation:20-25 somites, RNA in situ); (Segmentation:26+ somites, RNA in situ); 1 more
- hoxa3a: (Segmentation:14-19 somites, RNA in situ); (Segmentation:20-25 somites, RNA in situ); 2 more
- hoxa4a: (Segmentation:26+ somites, RNA in situ); (Pharyngula:Prim-5, RNA in situ); 3 more
- hoxa5a: (Segmentation:20-25 somites, RNA in situ); (Segmentation:26+ somites, RNA in situ); 1 more
- hoxa9a: (Segmentation:14-19 somites, RNA in situ); (Pharyngula:Prim-5, RNA in situ); 3 more
- hoxb10a: (Pharyngula:Prim-5, RNA in situ); (Segmentation:20-25 somites, RNA in situ); 1 more
- hoxb13a: (Pharyngula:Prim-5, RNA in situ) PMID:41733738
- hoxb1b: (Segmentation:26+ somites, RNA in situ); (Segmentation:20-25 somites, RNA in situ); 2 more
- hoxb2a: (Pharyngula:Prim-5, RNA in situ); (Segmentation:26+ somites, RNA in situ); 1 more
- hoxb3a: (Segmentation:14-19 somites, RNA in situ)
- hoxb4a: (Segmentation:10-13 somites, RNA in situ) PMID:18031199; (Segmentation:20-25 somites, RNA in situ); 4 more
- hoxb5a: (Segmentation:20-25 somites, RNA in situ) PMID:12050134; (Segmentation:20-25 somites, RNA in situ) PMID:15680360; 7 more
- hoxb5b: (Pharyngula:Prim-5, RNA in situ) PMID:18832391
- hoxb6a (homeobox B6a): (Segmentation:20-25 somites, RNA in situ); (Segmentation:20-25 somites, RNA in situ) PMID:15680360; 4 more
- hoxb6b: (Segmentation:20-25 somites, RNA in situ); (Segmentation:20-25 somites, RNA in situ) PMID:12050134; 2 more
- hoxb7a: (Segmentation:26+ somites, RNA in situ) PMID:17079270
- hoxb8a: (Segmentation:26+ somites, RNA in situ); (Pharyngula:Prim-5, RNA in situ); 3 more
- hoxc11a: (Segmentation:14-19 somites, RNA in situ)
- hoxc1a: (Pharyngula:Prim-5, RNA in situ); (Segmentation:20-25 somites, RNA in situ); 1 more
- hoxc4a: (Segmentation:26+ somites, RNA in situ); (Segmentation:20-25 somites, RNA in situ); 1 more
- hoxc6a: (Segmentation:26+ somites, RNA in situ); (Segmentation:20-25 somites, RNA in situ); 2 more
- hoxc6b: (Segmentation:20-25 somites, RNA in situ); (Segmentation:26+ somites, RNA in situ); 1 more
- hoxc8a: (Segmentation:14-19 somites, RNA in situ); (Segmentation:26+ somites, RNA in situ); 2 more
- hoxc9a: (Pharyngula:Prim-5, RNA in situ) PMID:21493894
- hoxd11a: (Segmentation:14-19 somites, RNA in situ) PMID:41733738
- hoxd12a: (Pharyngula:Prim-5, RNA in situ); (Segmentation:26+ somites, RNA in situ); 2 more
- hoxd3a: (Segmentation:26+ somites, RNA in situ); (Pharyngula:Prim-5, RNA in situ); 1 more
- hpca: (Segmentation:20-25 somites, RNA in situ); (Segmentation:26+ somites, RNA in situ); 1 more
- hs3st1l2: (Segmentation:14-19 somites, RNA in situ) PMID:17075882
- hs3st3b1a: (Segmentation:14-19 somites, RNA in situ) PMID:17075882
- hs3st3b1b: (Segmentation:14-19 somites, RNA in situ) PMID:17075882
- hs3st3l: (Segmentation:14-19 somites, RNA in situ) PMID:17075882; (Segmentation:10-13 somites, RNA in situ) PMID:17075882
- hs6st1a: (Pharyngula:Prim-5, RNA in situ) PMID:16009360
- hsp90aa1.2: (Segmentation:14-19 somites, RNA in situ)
- hspa5: (Pharyngula:Prim-5, RNA in situ); (Segmentation:20-25 somites, RNA in situ); 2 more
- hspb1 (heat shock protein family B (small) member 1): (Segmentation:26+ somites, RNA in situ); (Pharyngula:Prim-5, RNA in situ); 2 more
- id1: (Segmentation:26+ somites, RNA in situ); (Segmentation:20-25 somites, RNA in situ); 1 more
- id2a: (Segmentation:26+ somites, RNA in situ) PMID:16252281
- idh1: (Segmentation:26+ somites, RNA in situ); (Pharyngula:Prim-5, RNA in situ); 1 more
- ift122: (Segmentation:26+ somites, RNA in situ); (Pharyngula:Prim-5, RNA in situ); 1 more
- ift52: (Segmentation:14-19 somites, RNA in situ)
- ift56: (Segmentation:14-19 somites, RNA in situ)
- igfbp1a: (Segmentation:14-19 somites, RNA in situ)
- im:7136316: (Segmentation:14-19 somites, RNA in situ); (Pharyngula:Prim-5, RNA in situ); 2 more
- im:7138446: (Segmentation:14-19 somites, RNA in situ)
- im:7138733: (Segmentation:14-19 somites, RNA in situ); (Pharyngula:Prim-5, RNA in situ); 2 more
- im:7140827: (Segmentation:14-19 somites, RNA in situ)
- im:7142667: (Segmentation:14-19 somites, RNA in situ)
- im:7145949: (Segmentation:20-25 somites, RNA in situ); (Pharyngula:Prim-5, RNA in situ); 1 more
- im:7151270: (Segmentation:14-19 somites, RNA in situ)
- im:7151712: (Segmentation:20-25 somites, RNA in situ); (Segmentation:26+ somites, RNA in situ); 2 more
- im:7152659: (Segmentation:14-19 somites, RNA in situ)
- im:7153388: (Segmentation:20-25 somites, RNA in situ); (Segmentation:26+ somites, RNA in situ); 1 more
- im:7155668: (Segmentation:14-19 somites, RNA in situ)
- im:7157867: (Segmentation:14-19 somites, RNA in situ)
- im:7158329: (Segmentation:14-19 somites, RNA in situ)
- im:7158479: (Segmentation:14-19 somites, RNA in situ)
- im:7159036: (Segmentation:14-19 somites, RNA in situ)
- inab: (Segmentation:10-13 somites, RNA in situ) PMID:24533123
- ipo5: (Pharyngula:Prim-5, RNA in situ); (Segmentation:14-19 somites, RNA in situ); 2 more
- irf2bp2a: (Segmentation:26+ somites, RNA in situ); (Segmentation:20-25 somites, RNA in situ); 1 more
- irx1b: (Segmentation:14-19 somites, RNA in situ) PMID:16217788; (Segmentation:20-25 somites, RNA in situ) PMID:16217788
- irx3a: (Segmentation:20-25 somites, RNA in situ) PMID:16217788
- irx4a: (Segmentation:20-25 somites, RNA in situ) PMID:16217788
- irx5a: (Segmentation:20-25 somites, RNA in situ) PMID:16217788
- isl1a: (Pharyngula:Prim-5, RNA in situ) PMID:19840756; (Segmentation:14-19 somites, RNA in situ) PMID:17045256; 7 more
- isl2a: (Segmentation:26+ somites, RNA in situ); (Segmentation:20-25 somites, RNA in situ); 4 more
- jag1a: (Segmentation:14-19 somites, RNA in situ); (Segmentation:26+ somites, RNA in situ); 2 more
- jag2b: (Pharyngula:Prim-5, RNA in situ) PMID:35388409
- jam3a: (Segmentation:20-25 somites, RNA in situ) PMID:22815827; (Pharyngula:Prim-5, RNA in situ) PMID:22815827
- kank3: (Pharyngula:Prim-5, RNA in situ) PMID:22387208
- kcna1b: (Pharyngula:Prim-5, RNA in situ) PMID:34558132
- kcnip3b: (Segmentation:20-25 somites, RNA in situ); (Segmentation:26+ somites, RNA in situ); 1 more
- kcnj11l: (Pharyngula:Prim-5, RNA in situ) PMID:34558132
- kcnj14: (Pharyngula:Prim-5, RNA in situ) PMID:34558132
- kcnj19b: (Pharyngula:Prim-5, RNA in situ) PMID:34558132
- kcnj21: (Pharyngula:Prim-5, RNA in situ) PMID:34558132
- kcnn1b: (Pharyngula:Prim-5, RNA in situ) PMID:33728688
- kcnn2: (Pharyngula:Prim-5, RNA in situ) PMID:33728688
- kcnt1b: (Pharyngula:Prim-5, RNA in situ) PMID:33728688
- kcnt2a: (Pharyngula:Prim-5, RNA in situ) PMID:33728688
- kctd15a (potassium channel tetramerization domain containing 15a): (Segmentation:14-19 somites, RNA in situ)
- kdm5bb: (Segmentation:14-19 somites, RNA in situ); (Pharyngula:Prim-5, RNA in situ); 2 more
- kdm7aa: (Segmentation:14-19 somites, RNA in situ)
- khdrbs1b: (Segmentation:20-25 somites, RNA in situ); (Segmentation:26+ somites, RNA in situ); 1 more
- kiaa0513: (Segmentation:14-19 somites, RNA in situ)
- kif5aa: (Segmentation:14-19 somites, RNA in situ)
- kif7: (Segmentation:20-25 somites, immunohistochemistry) PMID:24339784
- kirrel2: (Segmentation:26+ somites, RNA in situ); (Pharyngula:Prim-5, RNA in situ); 1 more
- klf6a: (Segmentation:14-19 somites, RNA in situ)
- lama1: (Segmentation:14-19 somites, RNA in situ) PMID:21246659
- lamb2l: (Segmentation:14-19 somites, RNA in situ) PMID:21246659; (Pharyngula:Prim-5, RNA in situ) PMID:19736328; 1 more
- lamc1: (Segmentation:14-19 somites, RNA in situ) PMID:24244857
- lbx1b: (Segmentation:14-19 somites, RNA in situ); (Pharyngula:Prim-5, RNA in situ); 2 more
- ldb1b: (Pharyngula:Prim-5, RNA in situ) PMID:9507128; (Segmentation:14-19 somites, RNA in situ) PMID:9507128
- lfng: (Segmentation:14-19 somites, RNA in situ)
- lft1: (Segmentation:20-25 somites, RNA in situ) PMID:17576052
- lhx1a: (Segmentation:20-25 somites, RNA in situ); (Segmentation:26+ somites, RNA in situ); 1 more
- lhx2a: (Segmentation:10-13 somites, RNA in situ) PMID:19369545; (Segmentation:14-19 somites, RNA in situ) PMID:19369545
- lhx3: (Segmentation:14-19 somites, RNA in situ) PMID:8575312; (Pharyngula:Prim-5, RNA in situ) PMID:15753045; 3 more
- lin28ab: (Pharyngula:Prim-5, RNA in situ); (Segmentation:20-25 somites, RNA in situ); 2 more
- lin7c: (Segmentation:20-25 somites, immunohistochemistry) PMID:19759292
- lipg: (Segmentation:20-25 somites, RNA in situ); (Segmentation:26+ somites, RNA in situ); 1 more
- lmo1: (Segmentation:26+ somites, RNA in situ); (Pharyngula:Prim-5, RNA in situ); 1 more
- lratb.1: (Segmentation:14-19 somites, RNA in situ)
- lratd1: (Segmentation:20-25 somites, RNA in situ); (Segmentation:26+ somites, RNA in situ); 1 more
- lrp2a: (Pharyngula:Prim-5, immunohistochemistry) PMID:11964399; (Segmentation:20-25 somites, immunohistochemistry) PMID:11964399
- lrp4: (Pharyngula:Prim-5, RNA in situ) PMID:30327840
- lrp8: (Segmentation:10-13 somites, RNA in situ) PMID:22364494
- lrpap1: (Segmentation:14-19 somites, RNA in situ)
- lurap1: (Pharyngula:Prim-5, RNA in situ) PMID:27824130
- lypd6: (Segmentation:20-25 somites, RNA in situ); (Segmentation:26+ somites, RNA in situ); 1 more
- mab21l1: (Segmentation:20-25 somites, RNA in situ); (Segmentation:26+ somites, RNA in situ); 3 more
- mab21l2: (Segmentation:26+ somites, RNA in situ); (Pharyngula:Prim-5, RNA in situ) PMID:21360786; 2 more
- mad2l1: (Pharyngula:Prim-5, RNA in situ); (Segmentation:20-25 somites, RNA in situ); 2 more
- mafaa: (Segmentation:20-25 somites, RNA in situ); (Segmentation:26+ somites, RNA in situ); 2 more
- map1aa: (Segmentation:14-19 somites, RNA in situ)
- map1lc3a: (Pharyngula:Prim-5, RNA in situ); (Segmentation:20-25 somites, RNA in situ); 1 more
- map1lc3b: (Segmentation:26+ somites, RNA in situ); (Segmentation:20-25 somites, RNA in situ); 1 more
- map3k12: (Segmentation:14-19 somites, RNA in situ)
- map3k4: (Pharyngula:Prim-5, RNA in situ); (Segmentation:26+ somites, RNA in situ); 2 more
- map6a: (Segmentation:14-19 somites, RNA in situ)
- marcksb: (Segmentation:14-19 somites, RNA in situ) PMID:23537994
- marveld1: (Segmentation:14-19 somites, RNA in situ)
- mbd3b: (Segmentation:14-19 somites, RNA in situ)
- mbnl2: (Segmentation:14-19 somites, RNA in situ) PMID:21303839
- mboat1: (Segmentation:20-25 somites, RNA in situ)
- mdka: (Segmentation:14-19 somites, RNA in situ) PMID:12743018
- mdkb: (Segmentation:20-25 somites, RNA in situ); (Segmentation:26+ somites, RNA in situ); 4 more
- mecom: (Segmentation:14-19 somites, RNA in situ) PMID:16574097; (Segmentation:20-25 somites, RNA in situ) PMID:16574097
- meis1a: (Segmentation:14-19 somites, RNA in situ); (Segmentation:20-25 somites, RNA in situ); 2 more
- meis1b: (Segmentation:26+ somites, RNA in situ); (Segmentation:14-19 somites, RNA in situ); 5 more
- meis2a: (Segmentation:20-25 somites, RNA in situ); (Segmentation:26+ somites, RNA in situ); 1 more
- meis2b: (Segmentation:26+ somites, RNA in situ); (Pharyngula:Prim-5, RNA in situ); 1 more
- met: (Pharyngula:Prim-5, RNA in situ) PMID:19035351
- mib1: (Segmentation:26+ somites, RNA in situ) PMID:17331493
- micall2a: (Segmentation:26+ somites, RNA in situ); (Pharyngula:Prim-5, RNA in situ); 1 more
- mir196a-1: (Pharyngula:Prim-5, RNA in situ) PMID:21787766
- mir196a-2: (Pharyngula:Prim-5, RNA in situ) PMID:21787766
- mir196b (microRNA 196b): (Pharyngula:Prim-5, RNA in situ) PMID:21787766
- mir196c: (Pharyngula:Prim-5, RNA in situ) PMID:21787766
- mir196d: (Pharyngula:Prim-5, RNA in situ) PMID:21787766
- mir199-3a: (Pharyngula:Prim-5, RNA in situ) PMID:24643020
- mir214a: (Pharyngula:Prim-5, RNA in situ) PMID:24643020
- mitfa: (Pharyngula:Prim-5, RNA in situ) PMID:16344459
- mllt3: (Segmentation:20-25 somites, RNA in situ); (Pharyngula:Prim-5, RNA in situ); 1 more
- mmp17b (matrix metallopeptidase 17b): (Segmentation:26+ somites, RNA in situ); (Segmentation:20-25 somites, RNA in situ); 1 more
- mns1: (Pharyngula:Prim-5, RNA in situ); (Segmentation:14-19 somites, RNA in situ); 2 more
- mosmoa: (Segmentation:14-19 somites, RNA in situ) PMID:34746155
- mosmob: (Segmentation:14-19 somites, RNA in situ) PMID:34746155
- mpi: (Segmentation:20-25 somites, RNA in situ); (Segmentation:26+ somites, RNA in situ); 1 more
- mpped2: (Segmentation:14-19 somites, RNA in situ); (Pharyngula:Prim-5, RNA in situ); 4 more
- msh6: (Segmentation:26+ somites, RNA in situ); (Segmentation:20-25 somites, RNA in situ); 1 more
- msx1a: (Segmentation:14-19 somites, RNA in situ); (Pharyngula:Prim-5, RNA in situ); 2 more
- msx1b: (Pharyngula:Prim-25, RNA in situ) PMID:16631154; (Segmentation:26+ somites, RNA in situ) PMID:16631154; 8 more
- msx3 (muscle segment homeobox 3): (Pharyngula:Prim-5, RNA in situ) PMID:15753045
- mtfr2: (Segmentation:20-25 somites, RNA in situ); (Segmentation:26+ somites, RNA in situ); 1 more
- mtss1la (MTSS I-BAR domain containing 2a): (Segmentation:20-25 somites, RNA in situ)
- mxi1: (Segmentation:26+ somites, RNA in situ); (Pharyngula:Prim-5, RNA in situ); 2 more
- myca: (Segmentation:14-19 somites, RNA in situ)
- myh10: (Segmentation:10-13 somites, RNA in situ) PMID:24613615
- myl7: (Pharyngula:Prim-5, RNA in situ) PMID:18817769
- myo10l1: (Segmentation:14-19 somites, RNA in situ) PMID:18078791
- myo5aa: (Segmentation:14-19 somites, RNA in situ) PMID:18078791; (Pharyngula:Prim-5, RNA in situ) PMID:18078791
- myo6a: (Pharyngula:Prim-5, RNA in situ) PMID:20434959
- nap1l1: (Segmentation:14-19 somites, RNA in situ); (Pharyngula:Prim-5, RNA in situ) PMID:31669493
- nbeaa: (Pharyngula:Prim-5, RNA in situ); (Segmentation:26+ somites, RNA in situ); 2 more
- ncoa3: (Segmentation:26+ somites, RNA in situ); (Pharyngula:Prim-5, RNA in situ); 2 more
- ndst3: (Segmentation:14-19 somites, RNA in situ) PMID:36503154; (Pharyngula:Prim-5, RNA in situ) PMID:36503154
- nedd1: (Segmentation:14-19 somites, RNA in situ) PMID:20150915; (Pharyngula:Prim-5, RNA in situ) PMID:20150915
- neff1: (Pharyngula:Prim-5, RNA in situ); (Segmentation:20-25 somites, RNA in situ); 1 more
- neo1a: (Segmentation:20-25 somites, RNA in situ); (Pharyngula:Prim-5, RNA in situ); 1 more
- nes: (Segmentation:10-13 somites, RNA in situ) PMID:30050902
- neurod4: (Segmentation:14-19 somites, RNA in situ); (Segmentation:20-25 somites, RNA in situ)
- neurog1 (neurogenin 1): (Segmentation:26+ somites, RNA in situ); (Pharyngula:Prim-5, RNA in situ) PMID:15772132; 4 more
- nherf1a: (Segmentation:20-25 somites, RNA in situ); (Pharyngula:Prim-5, RNA in situ); 2 more
- nkd1 (NKD inhibitor of WNT signaling pathway 1): (Pharyngula:Prim-5, RNA in situ) PMID:17689523
- nkx1-2a: (Pharyngula:Prim-5, RNA in situ); (Segmentation:26+ somites, RNA in situ); 2 more
- nkx1-2b: (Segmentation:20-25 somites, RNA in situ); (Pharyngula:Prim-5, RNA in situ); 1 more
- nkx2.2a: (Pharyngula:Prim-5, RNA in situ) PMID:24244857; (Segmentation:26+ somites, RNA in situ); 17 more
- nkx2.2b: (Segmentation:14-19 somites, RNA in situ) PMID:15582776
- nkx6-1 (NK6 homeobox 1): (Segmentation:10-13 somites, RNA in situ) PMID:18454145; (Pharyngula:Prim-5, RNA in situ) PMID:29754802; 2 more
- nkx6-2 (NK6 homeobox 2): (Segmentation:14-19 somites, RNA in situ) PMID:17376808
- nme3: (Pharyngula:Prim-5, RNA in situ) PMID:21394481
- nog1: (Segmentation:10-13 somites, RNA in situ) PMID:10491267
- nop2 (NOP2 nucleolar protein homolog (yeast)): (Segmentation:20-25 somites, RNA in situ); (Pharyngula:Prim-5, RNA in situ); 1 more
- nop58: (Pharyngula:Prim-5, RNA in situ); (Segmentation:26+ somites, RNA in situ); 1 more
- nort: (Pharyngula:Prim-5, RNA in situ) PMID:17085079; (Segmentation:14-19 somites, RNA in situ) PMID:17085079
- nos1apa: (Segmentation:14-19 somites, RNA in situ)
- notch1b: (Pharyngula:Prim-5, RNA in situ) PMID:28619820
- notch3: (Segmentation:26+ somites, RNA in situ) PMID:11585794; (Pharyngula:Prim-5, RNA in situ) PMID:27126199
- notum1a: (Pharyngula:Prim-5, RNA in situ) PMID:22669824
- npb: (Segmentation:14-19 somites, RNA in situ); (Pharyngula:Prim-5, RNA in situ); 2 more
- npm1a: (Segmentation:14-19 somites, RNA in situ)
- npr2: (Pharyngula:Prim-5, RNA in situ) PMID:30018004
- npr3: (Segmentation:26+ somites, RNA in situ); (Segmentation:20-25 somites, RNA in situ); 1 more
- nptna: (Segmentation:26+ somites, RNA in situ); (Segmentation:14-19 somites, RNA in situ); 2 more
- nptx1l: (Segmentation:14-19 somites, RNA in situ)
- nr5a2: (Segmentation:20-25 somites, RNA in situ) PMID:16162335
- nr6a1a: (Pharyngula:Prim-5, RNA in situ) PMID:40610405; (Segmentation:14-19 somites, RNA in situ) PMID:41733738; 2 more
- nr6a1b: (Pharyngula:Prim-5, RNA in situ) PMID:40610405; (Segmentation:14-19 somites, RNA in situ) PMID:41733738; 2 more
- nrarpa: (Pharyngula:Prim-5, RNA in situ) PMID:19154719
- nrarpb (NOTCH regulated ankyrin repeat protein b): (Pharyngula:Prim-5, RNA in situ) PMID:19154719
- nrn1a: (Pharyngula:Prim-5, RNA in situ); (Segmentation:14-19 somites, RNA in situ); 2 more
- nrp2b: (Segmentation:20-25 somites, RNA in situ); (Pharyngula:Prim-5, RNA in situ); 2 more
- nsd2: (Segmentation:14-19 somites, RNA in situ)
- nsfa: (Segmentation:20-25 somites, RNA in situ) PMID:16581508; (Segmentation:14-19 somites, RNA in situ)
- ntn1a: (Pharyngula:Prim-5, RNA in situ) PMID:15970334; (Segmentation:26+ somites, RNA in situ) PMID:21828101; 1 more
- ntrk2a: (Pharyngula:Prim-5, RNA in situ) PMID:29322524
- nudt9: (Segmentation:26+ somites, RNA in situ); (Segmentation:20-25 somites, RNA in situ); 1 more
- numb: (Segmentation:14-19 somites, RNA in situ) PMID:16493689
- nutf2l: (Segmentation:26+ somites, RNA in situ); (Pharyngula:Prim-5, RNA in situ); 1 more
- odad2 (outer dynein arm docking complex subunit 2): (Pharyngula:Prim-5, RNA in situ); (Segmentation:20-25 somites, RNA in situ); 1 more
- odad3: (Segmentation:20-25 somites, RNA in situ) PMID:25192045; (Segmentation:10-13 somites, RNA in situ) PMID:25192045
- odad4: (Segmentation:14-19 somites, RNA in situ); (Segmentation:26+ somites, RNA in situ); 2 more
- olfm1a (olfactomedin 1a): (Segmentation:20-25 somites, RNA in situ) PMID:17681890; (Segmentation:14-19 somites, RNA in situ) PMID:17681890
- olfm1b: (Segmentation:20-25 somites, RNA in situ) PMID:17681890
- olig2 (oligodendrocyte lineage transcription factor 2): (Segmentation:26+ somites, RNA in situ) PMID:15539490; (Segmentation:26+ somites, RNA in situ) PMID:15580554; 3 more
- olig3: (Pharyngula:Prim-5, RNA in situ) PMID:19425111
- olig4 (oligodendrocyte transcription factor 4): (Segmentation:10-13 somites, RNA in situ) PMID:19425111; (Pharyngula:Prim-5, RNA in situ) PMID:15731351; 1 more
- onecut1: (Segmentation:14-19 somites, RNA in situ)
- onecutl: (Segmentation:26+ somites, RNA in situ); (Segmentation:20-25 somites, RNA in situ); 1 more
- oprd1a: (Pharyngula:Prim-5, RNA in situ); (Segmentation:20-25 somites, RNA in situ); 1 more
- otpb: (Pharyngula:Prim-5, RNA in situ); (Segmentation:26+ somites, RNA in situ); 1 more
- otx1: (Pharyngula:Prim-5, RNA in situ) PMID:8619954
- paics: (Segmentation:14-19 somites, RNA in situ)
- pak1: (Segmentation:14-19 somites, RNA in situ); (Pharyngula:Prim-5, RNA in situ) PMID:17573532; 3 more
- palm1b: (Segmentation:26+ somites, RNA in situ); (Pharyngula:Prim-5, RNA in situ); 1 more
- pals1a: (Pharyngula:Prim-5, immunohistochemistry) PMID:18817769; (Pharyngula:Prim-5, immunohistochemistry) PMID:18628301; 2 more
- pank1b: (Segmentation:14-19 somites, RNA in situ)
- pappab: (Pharyngula:Prim-5, RNA in situ) PMID:23430244; (Segmentation:14-19 somites, RNA in situ) PMID:23430244
- pard6gb: (Segmentation:14-19 somites, RNA in situ) PMID:18817769; (Pharyngula:Prim-5, RNA in situ) PMID:18817769
- pax2a: (Segmentation:10-13 somites, RNA in situ) PMID:21425078; (Pharyngula:Prim-5, RNA in situ) PMID:27757173; 8 more
- pax3a: (Pharyngula:Prim-5, RNA in situ) PMID:18417109; (Pharyngula:Prim-5, RNA in situ) PMID:17094960; 3 more
- pax3b: (Pharyngula:Prim-5, RNA in situ) PMID:18417109
- pax6a: (Pharyngula:Prim-5, RNA in situ) PMID:1352238; (Segmentation:14-19 somites, RNA in situ) PMID:10415343; 9 more
- pax6b: (Segmentation:14-19 somites, RNA in situ)
- pax7a: (Pharyngula:Prim-5, RNA in situ) PMID:15753045; (Pharyngula:Prim-5, RNA in situ) PMID:18417109; 3 more
- pax9 (paired box 9): (Pharyngula:Prim-5, RNA in situ) PMID:10885753
- pbxip1b: (Pharyngula:Prim-5, RNA in situ); (Segmentation:14-19 somites, RNA in situ); 2 more
- pcdh10a: (Segmentation:14-19 somites, RNA in situ) PMID:29604249; (Segmentation:26+ somites, RNA in situ) PMID:29604249; 2 more
- pcdh7b: (Pharyngula:Prim-5, RNA in situ); (Segmentation:26+ somites, RNA in situ); 1 more
- pcgf1: (Segmentation:14-19 somites, RNA in situ) PMID:33575252
- pcnt: (Segmentation:26+ somites, RNA in situ); (Pharyngula:Prim-5, RNA in situ); 1 more
- pdia8: (Segmentation:26+ somites, RNA in situ); (Segmentation:14-19 somites, RNA in situ); 2 more
- pdzd4: (Segmentation:14-19 somites, RNA in situ); (Pharyngula:Prim-5, RNA in situ); 2 more
- peli1b: (Segmentation:14-19 somites, RNA in situ) PMID:30716445
- penka: (Segmentation:26+ somites, RNA in situ); (Pharyngula:Prim-5, RNA in situ); 1 more
- pfkfb1: (Segmentation:14-19 somites, RNA in situ)
- pgd: (Pharyngula:Prim-5, RNA in situ); (Segmentation:26+ somites, RNA in situ); 1 more
- phc2a: (Segmentation:20-25 somites, RNA in situ); (Pharyngula:Prim-5, RNA in situ); 1 more
- phox2a: (Pharyngula:Prim-5, RNA in situ) PMID:12736211
- pik3ip1: (Segmentation:14-19 somites, RNA in situ); (Pharyngula:Prim-5, RNA in situ); 2 more
- pik3r3b: (Segmentation:26+ somites, RNA in situ); (Segmentation:20-25 somites, RNA in situ); 1 more
- pkd1b: (Segmentation:14-19 somites, RNA in situ) PMID:20335443
- pkma: (Segmentation:20-25 somites, RNA in situ); (Segmentation:26+ somites, RNA in situ); 1 more
- pknox1.2: (Segmentation:14-19 somites, RNA in situ) PMID:20423710
- pla2g6: (Segmentation:14-19 somites, RNA in situ) PMID:42196263
- plekhh1: (Segmentation:20-25 somites, RNA in situ); (Pharyngula:Prim-5, RNA in situ); 1 more
- plk1: (Pharyngula:Prim-5, RNA in situ) PMID:30624971; (Segmentation:14-19 somites, RNA in situ)
- plp1a: (Segmentation:14-19 somites, RNA in situ) PMID:16289898
- plppr1: (Segmentation:14-19 somites, RNA in situ)
- pola1 (polymerase (DNA directed), alpha 1): (Pharyngula:Prim-5, RNA in situ); (Segmentation:20-25 somites, RNA in situ); 2 more
- porcn (porcupine O-acyltransferase): (Pharyngula:Prim-5, RNA in situ) PMID:22357957
- pou3f3a: (Pharyngula:Prim-5, RNA in situ) PMID:9507055; (Segmentation:14-19 somites, RNA in situ)
- pou5f3: (Segmentation:20-25 somites, RNA in situ); (Segmentation:14-19 somites, RNA in situ); 2 more
- ppm1g: (Pharyngula:Prim-5, RNA in situ); (Segmentation:20-25 somites, RNA in situ); 2 more
- ppm1kb: (Pharyngula:Prim-5, RNA in situ) PMID:17374715
- ppp1r13ba: (Segmentation:26+ somites, RNA in situ); (Segmentation:20-25 somites, RNA in situ); 2 more
- ppp1r14ab: (Segmentation:20-25 somites, RNA in situ); (Segmentation:14-19 somites, RNA in situ); 2 more
- ppp3cca: (Segmentation:26+ somites, RNA in situ); (Pharyngula:Prim-5, RNA in situ); 1 more
- prdm1a: (Segmentation:26+ somites, RNA in situ); (Pharyngula:Prim-5, RNA in situ); 2 more
- prdx2: (Segmentation:14-19 somites, RNA in situ)
- prickle1a (prickle homolog 1a): (Pharyngula:Prim-5, RNA in situ); (Segmentation:26+ somites, RNA in situ); 1 more
- prickle2b: (Pharyngula:Prim-5, RNA in situ); (Segmentation:26+ somites, RNA in situ); 2 more
- prkar1aa (protein kinase, cAMP-dependent, regulatory, type I, alpha (tissue specific extinguisher 1) a): (Segmentation:26+ somites, immunohistochemistry) PMID:20018846

Identifier: ZFA:0001135
Parent terms: is a anatomical entity; is a portion of tissue
Child terms with annotated genes: floor plate neural tube (24); lateral wall neural tube (2); roof plate neural tube region (5); posterior neural tube (195); anterior neural tube (718); midbrain hindbrain boundary neural tube (7)
